Organism: Homo sapiens
Source: Harmonizome
Statements describing functions of genes distilled from biomedical publications

BRCA1, BRCA2 (devastation)
BMP2, DLGAP5, ERBB2, MIR29B1, SELE (functionalized)
AKT1, CFLAR, JUN, TNFSF10 (api1)
CCNB1, CHEK1 (efficacypredicting)
CTNNBL1, KPNA1 (karyopherinalphas)
SNCA, SNCB, SNCG (synucleinalpha)
CRIPTO, CRIPTO3 (cripto3)
CENPE, POLA1 (wrong)
CFTR, H2AX (diffusional)
CDH1, EGFR, HNF4A, NODAL, CRIPTO, CRIPTO3 (cripto1)
DSCAM, DSCAML1 (selfavoidance)
EDN1, GH1, GHRL, KITLG, POMC (hyperresponse)
CYP1A1, PPARA (hexanal)
FLOT1, FLOT2, OLR1 (structuring)
ADAMTS13, F8, ITGAV, ITGB3, SELP, VWF (strings)
PPARG, SP1, SP4 (dimcpphcf3)
PPP1CA, PPP1R11, PPP1R7 (complexly)
CEACAM5, NDRG3, TNFRSF11A (functionand)
CELA3B, NES (pancrease)
MYH7, TCOF1 (ala26val)
DSG3, ERBB2, TP63 (cellcontaining)
BRCA1, BRCA2 (codonusagechanging)
LTBP1, NDC80, TGFB1 (pulling)
ABO, FOXP1, NR5A2, SHH, TERT (nr5a2; nuclear receptor subfamily 5, group A, member 2.  (NCBI Entrez Gene Database, 2494))
DRD2, DRD4, SLC6A4 (victimization)
ABCB1, CYP2D6, SULT1A2 (endoxifen)
COMT, DRD2, IL4, SLC6A4 (alexithymia; An agnosia that is a deficiency in understanding, processing, or describing emotions. (Human Disease Ontology, DOID_0060131))
C1QL1, NEIL1 (recoding)
F9, HTR3A, HTR3B, PSCA, UPK2, WNT5A (constructing)
BMP3, IFNG, SLC31A1 (deviates)

Collection: GeneRIF Biological Term Annotations
